Gene set: PMC8696016-DataSheet2.xlsx-Down-regulated 9-ING-41vsCtrl-Gene Symbol
Species: Homo sapiens
Database: Enrichr library Rummagene signatures
Study: PMC8696016
Set type: gene sets mined from supplementary tables of open-access papers
Resource: https://rummagene.com/

Labelled down (146):
- CBS (cystathionine beta-synthase)
- DMD (dystrophin)
- SRCIN1 (SRC kinase signaling inhibitor 1)
- SARDH (sarcosine dehydrogenase)
- E2F2 (E2F transcription factor 2)
- FOSB (FosB proto-oncogene, AP-1 transcription factor subunit)
- H2AX (H2A.X variant histone)
- MAMDC4 (MAM domain containing 4)
- CPNE2 (copine 2)
- RAC3 (Rac family small GTPase 3)
- TUBA4A (tubulin alpha 4a)
- SPC24 (SPC24 component of NDC80 kinetochore complex)
- CDC45 (cell division cycle 45)
- HAGHL (hydroxyacylglutathione hydrolase like)
- SLC27A3 (solute carrier family 27 member 3)
- PRR7 (proline rich 7, synaptic)
- CKS1B (CDC28 protein kinase regulatory subunit 1B)
- CCNF (cyclin F)
- ADA (adenosine deaminase)
- NEIL3 (nei like DNA glycosylase 3)
- CTU1 (cytosolic thiouridylase subunit 1)
- TUBB (tubulin beta class I)
- MYADM (myeloid associated differentiation marker)
- EFEMP2 (EGF-like fibulin extracellular matrix protein 2)
- DBP (D-box binding PAR bZIP transcription factor)
- LCK (LCK proto-oncogene, Src family tyrosine kinase)
- SUSD3 (sushi domain containing 3)
- ANTKMT (adenine nucleotide translocase lysine methyltransferase)
- NME3 (NME/NM23 nucleoside diphosphate kinase 3)
- PDXP (pyridoxal phosphatase)
- SELENOM (selenoprotein M)
- GRIN1 (glutamate ionotropic receptor NMDA type subunit 1)
- ULK2 (unc-51 like autophagy activating kinase 2)
- GAMT (guanidinoacetate N-methyltransferase)
- GPX2 (glutathione peroxidase 2)
- IGFBP4 (insulin like growth factor binding protein 4)
- SAC3D1 (SAC3 domain containing 1)
- SARS2 (seryl-tRNA synthetase 2, mitochondrial)
- F12 (coagulation factor XII)
- NUDT3 (nudix hydrolase 3)
- C2CD4A (C2 calcium dependent domain containing 4A)
- ASCL2 (achaete-scute family bHLH transcription factor 2)
- KLF2 (KLF transcription factor 2)
- CDKN2C (cyclin dependent kinase inhibitor 2C)
- CDCA3 (cell division cycle associated 3)
- NFATC4 (nuclear factor of activated T cells 4)
- NRN1 (neuritin 1)
- AIFM3 (AIF family member 3)
- FAIM2 (Fas apoptotic inhibitory molecule 2)
- PLXND1 (plexin D1)
- LCN15 (lipocalin 15)
- SLC29A1 (solute carrier family 29 member 1 (Augustine blood group))
- NUP210 (nucleoporin 210)
- SLC16A10 (solute carrier family 16 member 10)
- ZNF579 (zinc finger protein 579)
- NCAPH (non-SMC condensin I complex subunit H)
- CDC25C (cell division cycle 25C)
- ADGRG5 (adhesion G protein-coupled receptor G5)
- TUBA1B (tubulin alpha 1b)
- ROR2 (ROR family WNT receptor 2)
- SLC25A1 (solute carrier family 25 member 1)
- KCNN4 (potassium calcium-activated channel subfamily N member 4)
- CITED4 (Cbp/p300 interacting transactivator with ED-rich tail 4)
- NAT14 (N-acetyltransferase 14 (putative))
- EPHB3 (EPH receptor B3)
- CDC42EP5 (CDC42 effector protein 5)
- PKMYT1 (protein kinase, membrane associated tyrosine/threonine 1)
- AURKB (aurora kinase B)
- PROCA1 (protein interacting with cyclin A1)
- ASF1B (anti-silencing function 1B histone chaperone)
- GP2 (glycoprotein 2)
- SHISA6 (shisa family member 6)
- ZFPM1 (zinc finger protein, FOG family member 1)
- ORAI3 (ORAI calcium release-activated calcium modulator 3)
- ACP5 (acid phosphatase 5, tartrate resistant)
- TMEM238 (transmembrane protein 238)
- RHPN1 (rhophilin Rho GTPase binding protein 1)
- NFIC (nuclear factor I C)
- TOP2A (DNA topoisomerase II alpha)
- CFD (complement factor D)
- TUBA1C (tubulin alpha 1c)
- NRGN (neurogranin)
- HES7 (hes family bHLH transcription factor 7)
- HSPG2 (heparan sulfate proteoglycan 2)
- PKN3 (protein kinase N3)
- ESPN (espin)
- CHST13 (carbohydrate sulfotransferase 13)
- HDGFL3 (HDGF like 3)
- EGLN1 (egl-9 family hypoxia inducible factor 1)
- CCDC85B (coiled-coil domain containing 85B)
- REX1BD (required for excision 1-B domain containing)
- COMTD1 (catechol-O-methyltransferase domain containing 1)
- CLDN2 (claudin 2)
- ZNF219 (zinc finger protein 219)
- TPPP3 (tubulin polymerization promoting protein family member 3)
- LRP3 (LDL receptor related protein 3)
- RIBC2 (RIB43A domain with coiled-coils 2)
- JUND (JunD proto-oncogene, AP-1 transcription factor subunit)
- LOXL1 (lysyl oxidase like 1)
- MACROD1 (mono-ADP ribosylhydrolase 1)
- NUDT8 (nudix hydrolase 8)
- FBXL8 (F-box and leucine rich repeat protein 8)
- AJM1 (apical junction component 1 homolog)
- TCEA3 (transcription elongation factor A3)
- TUBB2B (tubulin beta 2B class IIb)
- INAFM1 (InaF motif containing 1)
- TAF10 (TATA-box binding protein associated factor 10)
- LRP4 (LDL receptor related protein 4)
- PDF (peptide deformylase, mitochondrial)
- DYNC2I2 (dynein 2 intermediate chain 2)
- RAB26 (RAB26, member RAS oncogene family)
- NRTN (neurturin)
- CPNE7 (copine 7)
- PIF1 (PIF1 5'-to-3' DNA helicase)
- TMEM160 (transmembrane protein 160)
- ADSS1 (adenylosuccinate synthase 1)
- CLDN10 (claudin 10)
- CCDC40 (coiled-coil domain 40 molecular ruler complex subunit)
- ISYNA1 (inositol-3-phosphate synthase 1)
- TUBB4B (tubulin beta 4B class IVb)
- CILP2 (cartilage intermediate layer protein 2)
- RCCD1 (RCC1 domain containing 1)
- SAMD1 (sterile alpha motif domain containing 1)
- TYMS (thymidylate synthetase)
- MEGF6 (multiple EGF like domains 6)
- CENPM (centromere protein M)
- METRN (meteorin, glial cell differentiation regulator)
- NID1 (nidogen 1)
- INCENP (inner centromere protein)
- ATP2A3 (ATPase sarcoplasmic/endoplasmic reticulum Ca2+ transporting 3)
- CRLS1 (cardiolipin synthase 1)
- CENPI (centromere protein I)
- ENDOG (endonuclease G)
- RMI2 (RecQ mediated genome instability 2)
- SIX5 (SIX homeobox 5)
- LEFTY1 (left-right determination factor 1)
- KCNC4 (potassium voltage-gated channel subfamily C member 4)
- MSI1 (musashi RNA binding protein 1)
- C2CD4B (C2 calcium dependent domain containing 4B)
- SLC33A2 (solute carrier family 33 member 2)
- UBE2C (ubiquitin conjugating enzyme E2 C)
- GMPR (guanosine monophosphate reductase)
- SOX12 (SRY-box transcription factor 12)
- CERS4 (ceramide synthase 4)
- NRM (nurim)
- FOS (Fos proto-oncogene, AP-1 transcription factor subunit)
